Gene set: RPN3
Species: Saccharomyces cerevisiae
Database: YeastEnrichr library PPI Hubs BioGRID 2018
Set type: interaction partners of the named gene

Genes (94):
- SPT21 (Spt21p)
- SNF8 (ESCRT-II subunit protein SNF8)
- RPN13 (proteasome regulatory particle lid subunit RPN13)
- PEX32 (Pex32p)
- ATG12 (Atg12p)
- HSM3 (Hsm3p)
- FAB1 (1-phosphatidylinositol-3-phosphate 5-kinase)
- LAA1 (AP-1 complex accessory protein LAA1)
- SEC18 (AAA family ATPase SEC18)
- MPT5 (Mpt5p)
- RPT2 (proteasome regulatory particle base subunit RPT2)
- RPC40 (DNA-directed RNA polymerase core subunit RPC40)
- YDL199C (uncharacterized protein)
- DHH1 (DExD/H-box ATP-dependent RNA helicase DHH1)
- RVB2 (RuvB family ATP-dependent DNA helicase reptin)
- PRE6 (proteasome core particle subunit alpha 4)
- RPN8 (proteasome regulatory particle lid subunit RPN8)
- RPN12 (proteasome regulatory particle lid subunit RPN12)
- ALY2 (Aly2p)
- RPN5 (proteasome regulatory particle lid subunit RPN5)
- RPN1 (proteasome regulatory particle base subunit RPN1)
- RMA1 (putative tetrahydrofolate synthase)
- RPT6 (proteasome regulatory particle base subunit RPT6)
- TLG2 (t-SNARE syntaxin TLG2)
- ADE2 (phosphoribosylaminoimidazole carboxylase ADE2)
- FTH1 (Fth1p)
- MLP2 (Mlp2p)
- TIF4631 (translation initiation factor eIF4G)
- TDH2 (glyceraldehyde-3-phosphate dehydrogenase (phosphorylating) TDH2)
- POX1 (acyl-CoA oxidase)
- TLD1 (triglyceride-associated lipolysis regulator TLD1)
- NAB2 (mRNA-binding protein NAB2)
- CDC28 (cyclin-dependent serine/threonine-protein kinase CDC28)
- SSE1 (adenyl-nucleotide exchange factor SSE1)
- SDD1 (Sdd1p)
- CKS1 (cyclin-dependent protein kinase regulatory subunit CKS1)
- PTH2 (aminoacyl-tRNA hydrolase)
- CSE4 (centromeric DNA-binding histone H3-like protein CSE4)
- RPT1 (proteasome regulatory particle base subunit RPT1)
- HER2 (glutamyl-tRNA(Gln) amidotransferase subunit HER2)
- RPC82 (DNA-directed RNA polymerase III subunit C82)
- RPT4 (proteasome regulatory particle base subunit RPT4)
- MND2 (Mnd2p)
- MRC1 (chromatin-modulating protein MRC1)
- CLB2 (B-type cyclin CLB2)
- SBP1 (Sbp1p)
- DSS1 (exoribonuclease II)
- UBP6 (ubiquitin-specific protease UBP6)
- ECM29 (Ecm29p)
- FUI1 (uridine permease)
- ISW1 (chromatin-remodeling ATPase ISW1)
- HRB1 (mRNA-binding protein)
- THR1 (homoserine kinase)
- SIR1 (Sir1p)
- SEM1 (proteasome regulatory particle lid subunit SEM1)
- IMP4 (snoRNA-binding rRNA-processing protein IMP4)
- HAL5 (protein kinase HAL5)
- RPN9 (proteasome regulatory particle lid subunit RPN9)
- RPN14 (Rpn14p)
- UBI4 (ubiquitin)
- RPT5 (proteasome regulatory particle base subunit RPT5)
- RPN2 (proteasome regulatory particle base subunit RPN2)
- CWH41 (mannosyl-oligosaccharide glucosidase)
- PRE3 (proteasome core particle subunit beta 1)
- VPS45 (Vps45p)
- SIZ1 (SUMO ligase SIZ1)
- NAS6 (Nas6p)
- RPN10 (proteasome regulatory particle base subunit RPN10)
- RGA1 (GTPase-activating protein RGA1)
- MMS22 (Mms22p)
- SSB2 (Hsp70 family ATPase SSB2)
- ESC1 (Esc1p)
- EST1 (Est1p)
- PRE1 (proteasome core particle subunit beta 4)
- NOP1 (rRNA methyltransferase NOP1)
- STE12 (homeodomain family transcription factor STE12)
- RPN7 (proteasome regulatory particle lid subunit RPN7)
- CUZ1 (Cuz1p)
- DBF4 (protein serine/threonine kinase activating protein DBF4)
- RPT3 (proteasome regulatory particle base subunit RPT3)
- NAT1 (peptide alpha-N-acetyltransferase complex A subunit NAT1)
- BUL2 (ubiquitin-ubiquitin ligase BUL2)
- PRE10 (proteasome core particle subunit alpha 7)
- RPN11 (proteasome regulatory particle lid subunit RPN11)
- HSP104 (chaperone ATPase HSP104)
- RVB1 (RuvB family ATP-dependent DNA helicase pontin)
- RAD23 (Rad23p)
- YPK1 (serine/threonine protein kinase YPK1)
- ESA1 (NuA4 histone acetyltransferase complex catalytic subunit ESA1)
- YPF1 (aspartic endopeptidase)
- RPN6 (proteasome regulatory particle lid subunit RPN6)
- VTA1 (Vta1p)
- PRP5 (DEAD-box RNA helicase PRP5)
- RGA2 (GTPase-activating protein RGA2)
